Polybia dimorpha: curated Gene Ontology annotations
Source: UniProt-GOA
Evidence codes: EXP inferred from experiment

extracellular region (cellular component, GO:0005576)
- P0DV63 (Polydim-I): located in, EXP PMID:26930596
